Organism: Arabidopsis thaliana
Source: singleCellBase
Tissue: Root

Markers, PMID 30718350 (5):
- LTPG2 (Bifunctional inhibitor/lipid-transfer protein/seed storage 2S albumin superfamily protein)
- LTPG1 (glycosylphosphatidylinositol-anchored lipid protein transfer 1)
- HTH (Glucose-methanol-choline (GMC) oxidoreductase family protein)
- ALDH3F1 (aldehyde dehydrogenase 3F1)
- AT2G16230 (O-Glycosyl hydrolases family 17 protein)

Cell type: Epidermis and lateral root cap, Root
Papers: Single-Cell RNA Sequencing Resolves Molecular Relationships Among Individual Plant Cells
